Organism: Danio rerio
Source: FishEnrichr library GO Biological Process GeneRIF Predicted zscore
Set type: genes predicted for the term from their co-expression with genes already linked to it

Genes (104):
ackr3b, acvrl1, adgra2, ajuba, amotl2a, aqp1a.1, aqp8a.1, ascl1a, ascl1b, boc, cav1, cdh2, cdh5, cdkn1ca, cdon, cemip2, cldn5a, col18a1a, col4a6, crip2, dla, dlc, dld, dll4, dusp6,
dysf, ednraa, efnb2b, egfl7, eng, epha4a, ephb4a, ephb4b, esama, etsrp, ewsr1a, fbn3, fgfr2, flt1, flt4, foxc1a, foxc1b, frem1b, fzd7a, gas6, gli1, gli2a, gli2b, greb1, heg1,
her12, her2, hes1, hey2, hgfa, hmcn2, hoxc9a, hoxd4a, hspg2, igf2bp1, inppl1a, isl2a, jam3b, kank3, kdm6ba, kdr, kdrl, klf6a, lamb1a, lrp5, macf1a, mcamb, mdka, meis1b, meis3,
meox1, mmp15b, msna, myh10, neurog1, notch1b, notch3, nr2f1a, pard6gb, plod1a, qkia, robo4, rock2a, smo, sox18, sox7, spry4, srgap2, stab2, sulf1, tbx2b, tie1, tmem88a, vclb, vgll4b,
wls, yap1, zbtb16a, zeb1b

Gene set: endothelial cell fate specification (GO:0060847)
